ZNF222 (zinc finger protein 222)
Homo sapiens, ChEA3 tissue library, all tissues

Content: genes co-expressed with the factor in samples of this tissue

Co-expressed genes (300):
CTD-2525I3.8 RP11-536L3.4 NLRP14 ZNF143 RP1-106C24.1 RP3-509L4.3 HMGB1P46 RP11-457K10.2 RBM22P4 RP11-456P18.2 PDE4DIPP4 PAPOLG EEF1DP4 HMGN1P24 VWA5A CTC-535M15.1 SLC36A4 ZMYND12 RPL7L1P10 SPESP1 GTF2F2P1 FERP1 PFN1P11 NDST4 C8orf44-SGK3
DDX53 ZNF256 ZNF514 IGSF11 CACUL1 FAM13A KRT18P28 OTOP2 CRYBA1 CD163L1 RP11-345I18.4 EBLN1 REC114 RP11-989E6.13 RAB40AL TRIM77 ACCSL AC092835.2 OR2A1 DOCK11P1 SPACA3 CFAP58 ACTL8 WEE2 NFX1
KPNA7 DCDC2C UBE3D ZNF585A MMP21 PDE8B ZNF840P RP11-428P16.3 TUBB8P7 TECTA NCAPD2P1 TBCAP2 RP3-454G6.2 POTED GDF9 DPPA3 PAIP1 WDR75 PIKFYVE BTG4 OOSP2 BCL2L10 OOEP PRUNE1 TUBB8P9
PDE7B ZC2HC1B NLRP9 STXBP6 RP1-253B10.1 RAD51B IAPP TUBB7P CTD-2135J3.4 RP11-606P2.1 RPL35AP26 CCDC121 ZNF836 NLRP4 REV1 H1-8 NLRP11 AC226119.4 BOD1 ARMC2 TPRXL RP11-357G3.2 RP1-21O18.3 MSRA HSF2BP
TUBB8P10 FAM220A RXYLT1 RP11-10L12.2 HMSD RP11-368J22.2 RP4-665N4.4 IMPA1 TPM3P9 UNC13C CDK7 OOSP1 FABP5P3 PTTG1 PKD1L3 C6orf62 SOHLH2 OR1F12P PEBP1P2 DNAJC28 RIF1 TUBB8P4 C11orf40 OR7A5 TUBB8
TUBBP5 GCNA NXPH1 RP11-252I14.2 LIPT1 RP11-296E7.1 EZHIP RAE1 HNRNPA1P8 ZNF300P1 GTF2A1L PLPPR1 PABPN1L CCDC25 RGPD8 NLRP13 SLC6A5 ZAR1L DNAJA1 THAP5P1 CNBD1 AC108059.2 TARS3 CNEP1R1 PCP4L1
STXBP5L RPL7P52 MKRN6P RBMXL2 OXGR1 CTC-479C5.6 GSTCD OR8G5 FNIP1 GEMIN5 FAM228A AKTIP TEX10 ZSWIM3 RARS2 ZAR1 DPPA5 RP11-115M14.1 PDE6C RP11-573M3.3 C3orf70 ZNF665 AC019070.1 DNMT1 AL365202.1
H1-1 TRO CCNB3 NEMP1 ISL1 BTN2A3P FIGLA RCOR3 ZNF155 RP11-211A18.2 RP11-203L2.3 HMGB1P39 OPN4 RP11-687F6.4 CTD-3030D20.1 SAE1 ZNF215 AC007389.1 USP50 TXLNG ARB2BP ANGPTL5 OTX2 ZNF140 COPS2
CCDC27 CBLB AGO1 GPBAR1 ZNG1F TUBB8B GPR155 RP3-419C19.3 RPS26P52 UNC79 IWS1 NAA35 PHLPP1 ZRANB3 MAPK1IP1L CUL5 ZNF470 C6orf52 RP4-734P14.4 KNOP1P4 SH2D4A GEMIN8 ESCO2 RIIAD1 DCDC2
SCLT1 TUBB8P6 GABRR3 ADAD1 RNF34 RDH12 ZNF788P RAB18 RP11-652G5.1 SUPT20HL2 DNAI7 MTND5P1 ZPLD1 ARID5B ABCC6P1 UBE2Q2 PIWIL3 GLYATL1P2 MINDY3 CNTNAP3P5 DPPA3P2 THOC2 PCNPP3 LAMP2 ZIM2
RFX4 NT5C1B BPGM KATNAL1 CADM1 RP11-298I3.5 MDGA2 MLLT10P1 SEC22A AL513412.1 POLB RP11-684B2.3 PAAF1 RP11-348H3.2 RPSAP43 SAXO6 DLGAP5 RMC1 CTD-2542C24.2 RP11-98J23.2 COX6B2 CNTNAP3P1 PRDM4 PROSER1 NANOS1
TNRC6B SAXO1 IPO11 DMRTB1 BCL2L2-PABPN1 DGKE BBS4 USP2 RFTN2 ZNF33A ABHD17B RIOK2 C5orf47 AMN1 MRPL50 ZNF74 B3GNT2 HERC6 NIM1K RP11-321A17.3 BLOC1S2 RIMKLBP2 ASS1P11 KRT222 SSX13P
